Organism: Mus musculus
Source: Mouse Genome Informatics, Mammalian Phenotype annotations of single-gene genotypes

Genes whose perturbation gives this phenotype (1):
- Rab27a (RAB27A, member RAS oncogene family): Rab27a<ash>/Rab27a<ash> PMID:11266473

Further genes annotated to more specific terms (4):
- Prf1 (perforin 1 (pore forming protein))
- Stx11 (syntaxin 11)
- Stat1 (signal transducer and activator of transcription 1)
- Gfi1 (growth factor independent 1 transcription repressor)

Phenotype: abnormal NK cell degranulation
anomaly in the exocytosis of secretory granules containing preformed mediators, such as perforin and granzyme, from NK cells
Identifier: MP:0008790
Parent terms: is a abnormal natural killer cell mediated cytotoxicity; is a abnormal exocytosis
Child terms with annotated genes: decreased NK cell degranulation (5)
